Gene list: PMC10015890-ADVS-10-2204177-s001.xlsx-stress Related Gene sets-DUY CISG UP
Species: Homo sapiens
Database: Enrichr library Rummagene signatures
Study: PMC10015890
Set type: gene sets mined from supplementary tables of open-access papers
Resource: https://rummagene.com/

Labelled up (256):
A2M, ABCA12, ABCA6, ABCC6, ACSM1, ADAMTS7, ADCY4, ADGRE1, AIM2, ALOX5, AMPD3, APOC1, APOD, AQP1, ARHGAP6, ATP2B2, AXL, BAIAP3, BEST1, BTG2, C3, CALCRL, CASS4, CCDC141, CCDC24,
CCDC63, CCL15, CCL18, CCL23, CCL3, CCL3L1, CCL3L3, CCR7, CCR8, CD209, CD300C, CD82, CD84, CDC42BPG, CDCP1, CEL, CHN2, CLEC12A, CMPK2, CNR2, COCH, COL6A1, COL9A2, CREB3L3, CRISPLD2,
CSF1R, CSGALNACT1, CTSF, CXCL10, CXCL11, CXCR2, CXCR3, CXCR5, CYGB, CYP11A1, CYP1A1, CYP2A13, CYP2A6, CYP2A7, CYTH4, CYTIP, DDO, DDR1, DENND2B, DHRS3, DNAH8, DPP4, DRC10, DUSP10, EBI3,
EFEMP2, EGF, EGR2, ENPP2, ENPP3, EPAS1, EPS8L2, ERICH4, EVPL, F2RL3, F5, FCAMR, FCER1A, FCRLA, FGFR3, FGR, FILIP1L, FYB1, GBP1, GBP2, GBP3, GHRL, GP6, GPR183, GPR68,
GPRC5B, GPRC5C, GRID2IP, GZMA, GZMM, HDC, HECW2, HLA-DOA, HLA-DQB1, HLA-DQB2, HLA-DRA, HLA-DRB1, HLA-DRB3, HLA-DRB4, HLA-DRB5, HMOX1, HTRA3, HYDIN, ICAM1, ID2, IER3, IFI44L, IFIT3, IL1R1, IL4I1,
IL7R, IP6K3, IPCEF1, IQCN, IRAK2, IRF6, ITGA2B, ITGAM, ITLN1, ITLN2, KCNMB1, KIR2DL1, KIR2DL2, KIR2DL3, KIR2DL4, KIR2DL5A, KIR2DL5B, KIR2DP1, KIR2DS1, KIR2DS2, KIR2DS3, KIR2DS4, KIR2DS5, KIR3DL1, KIR3DL2,
KIR3DL3, KIR3DP1, KIR3DS1, KLF2, KRT7, KRT79, KRT80, LAX1, LDHD, LGALS3BP, LIF, LMNTD2, LPAR5, LRRC8E, LTBP1, MAP3K7CL, MAP3K8, MGAT3, MICALL2, MLPH, MMP1, MMP19, MPZL2, MYLK3, NCF1,
NCF1B, NCF1C, NECTIN4, NEU4, NHLRC4, NR5A1, NTRK1, OASL, OLAH, OPTN, PAPSS2, PCED1B, PEX11G, PGF, PIEZO2, PIK3IP1, PIPOX, PKDREJ, PLEKHA7, PLEKHB1, PLIN2, PLIN4, PLIN5, PLXNB3, PMEL,
PNCK, PRCD, PRSS36, PRSS8, PTPRH, PTPRO, RAB27B, RAP1GAP, RASGRP3, RGS1, RGS13, RTP4, S100A2, S100A3, S100B, SAT1, SDS, SELENBP1, SERPINE1, SLAMF7, SLC15A3, SLC23A1, SLC25A18, SLC26A11, SLC2A14,
SLC2A3, SLC6A13, SMARCA1, SPP1, SRC, SSC5D, STX11, SUCNR1, SYTL2, TCN2, TENT5C, THBS1, TLR7, TMEM198, TMEM266, TMPRSS13, TNFSF10, TP53INP1, TP63, TPSAB1, TPSB2, TSPAN10, TUB, TYROBP, UBXN10,
VEPH1, VWF, YPEL5, ZG16B, ZNF469, ZNF683
